Organism: Mus musculus
Source: MSigDB 2026.2.Mm, Mammalian Phenotype Ontology

Members (7):
Atp7b, Eif2b5, Hyal1, Hyal2, Sim2, Stab2, Wrn

Gene set: MP_INCREASED_HYALURONIC_ACID_LEVEL
more than the expected amount of hyaluronic acid, an anionic nonsulfated glycosaminoglycan containing the constituent sugars: glucuronic acid and glucosamine
Exact source: MP:0014429
